Organism: Pseudomonas aeruginosa PAO1
Source: Gene Ontology annotations
Aspect: biological process
Evidence codes: IDA direct assay; IMP mutant phenotype

Genes annotated directly (2):
- crc (catabolite repression control protein): involved in, IMP PMID:1906870
- hfq (RNA-binding protein Hfq): involved in, IDA PMID:24945892

GO term: regulation of carbon utilization
Any process that modulates the frequency, rate, or extent of carbon utilization.
Identifier: GO:0043609
Parent terms: is a regulation of response to nutrient levels
Regulates: regulates carbon utilization
